Organism: Rattus norvegicus
Source: Gene Ontology annotations
Aspect: molecular function
Evidence codes: EXP inferred from experiment; IBA biological aspect of ancestor; IEA electronic annotation; ISO sequence orthology

Genes annotated directly (1):
- Msra (methionine sulfoxide reductase A): enables, EXP PMID:11311146; EXP PMID:12693988; EXP PMID:17907003; IBA; 2 more

GO term: L-methionine (S)-S-oxide reductase activity
Catalysis of the reaction: [thioredoxin]-disulfide + L-methionine + H2O = L-methionine (S)-S-oxide + [thioredoxin]-dithiol.
Identifier: GO:0033744
Synonyms: methionine-S-oxide reductase activity
Parent terms: is a oxidoreductase activity, acting on a sulfur group of donors, disulfide as acceptor
